Gene list: motile cilium
Species: Homo sapiens
Database: Harmonizome dataset GO Cellular Component Annotations 2015
Description: A cilium which has a variable arrangement of axonemal microtubules, contains molecular motors, and beats with a characteristic whip-like pattern that promotes cell motility or transport of fluids and other cells across a cell surface. Motile cilia are typically found in multiple copies on epithelial cells that line the lumenal ducts of various tissues. Motile cilia may also function as sensory organelles. (Gene Ontology, GO_0031514)
Link: http://amigo.geneontology.org/amigo/term/GO:0031514
Set type: cellular component

Genes (70):
- CABYR (calcium binding tyrosine phosphorylation regulated)
- IFT20 (intraflagellar transport 20)
- TXNDC2 (thioredoxin domain containing 2)
- NPHP1 (nephrocystin 1)
- TEKT2 (tektin 2)
- BBS4 (Bardet-Biedl syndrome 4)
- KLC3 (kinesin light chain 3)
- SPATA18 (spermatogenesis associated 18)
- ODF4 (outer dense fiber of sperm tails 4)
- DRC7 (dynein regulatory complex subunit 7)
- CATSPER1 (cation channel sperm associated 1)
- IFT81 (intraflagellar transport 81)
- PRKACA (protein kinase cAMP-activated catalytic subunit alpha)
- OXCT2 (3-oxoacid CoA-transferase 2)
- IFT52 (intraflagellar transport 52)
- IQUB (IQ motif and ubiquitin domain containing)
- SLIRP (SRA stem-loop interacting RNA binding protein)
- NME5 (NME/NM23 family member 5)
- CATSPER2 (cation channel sperm associated 2)
- MKKS (MKKS centrosomal shuttling protein)
- TSGA10 (testis specific 10)
- IFT27 (intraflagellar transport 27)
- MNS1 (meiosis specific nuclear structural 1)
- SLC25A31 (solute carrier family 25 member 31)
- SPAG17 (sperm associated antigen 17)
- CEP295NL (CEP295 N-terminal like)
- RNF38 (ring finger protein 38)
- BBS2 (Bardet-Biedl syndrome 2)
- LDHC (lactate dehydrogenase C)
- ACTL7A (actin like 7A)
- DYNLT4 (dynein light chain Tctex-type 4)
- IFT88 (intraflagellar transport 88)
- CATSPER3 (cation channel sperm associated 3)
- IFT74 (intraflagellar transport 74)
- ROPN1B (rhophilin associated tail protein 1B)
- IFT46 (intraflagellar transport 46)
- SPAG16 (sperm associated antigen 16)
- TXNDC8 (thioredoxin domain containing 8)
- TEKT4 (tektin 4)
- FLACC1 (flagellum associated containing coiled-coil domains 1)
- HAVCR1 (hepatitis A virus cellular receptor 1)
- SPAG6 (sperm associated antigen 6)
- DRD2 (dopamine receptor D2)
- SLC9C1 (solute carrier family 9 member C1)
- WDR19 (WD repeat domain 19)
- PCNT (pericentrin)
- RSPH4A (radial spoke head component 4A)
- TPGS1 (tubulin polyglutamylase complex subunit 1)
- CEP20 (centrosomal protein 20)
- SPAG4 (sperm associated antigen 4)
- AK1 (adenylate kinase 1)
- AKAP4 (A-kinase anchoring protein 4)
- TSSK1B (testis specific serine kinase 1B)
- RSPH9 (radial spoke head component 9)
- OAZ3 (ornithine decarboxylase antizyme 3)
- DRC4 (dynein regulatory complex subunit 4)
- DNAAF5 (dynein axonemal assembly factor 5)
- ENKUR (enkurin, TRPC channel interacting protein)
- RSPH1 (radial spoke head component 1)
- TAS2R43 (taste 2 receptor member 43)
- HIF1A (hypoxia inducible factor 1 subunit alpha)
- CABS1 (calcium binding protein, spermatid associated 1)
- SPEF1 (sperm flagellar and cilia associated 1)
- DNAAF19 (dynein axonemal assembly factor 19)
- SPA17 (sperm autoantigenic protein 17)
- SCNN1A (sodium channel epithelial 1 subunit alpha)
- RPGR (retinitis pigmentosa GTPase regulator)
- SORD (sorbitol dehydrogenase)
- TEKT3 (tektin 3)
- ROPN1L (rhophilin associated tail protein 1 like)
